Organism: Homo sapiens
Source: Enrichr library TargetScan microRNA 2017
Set type: predicted targets of a microRNA
Resource: http://www.targetscan.org/

Genes (208):
UBXN4, MAT2B, SRSF7, PRPF40A, MKLN1, TET1, FYB1, OPN3, KAZN, CXCL9, ALDH7A1, SMARCA5, PRR3, TMEM105, NAGLU, PRR20D, SEMA3G, CAB39L, MATR3, TLCD3B, PRR20C, RALGAPA2, HRH3, ERAP2, PCP4L1,
PHAX, STAU2, PCBP1, INPPL1, MTRNR2L10, PTCHD1, KCNA1, CCL14, IKZF2, TBX15, PRKACB, TP53RK, SLC16A6, HNF1A, CABLES1, PRR18, GATAD2B, MTOR, INTS7, UHMK1, LANCL1, MTCL1, ZCCHC14, RAG1, TRIM5,
BAIAP2, GRHL1, RGS9BP, HOXC11, ZFAT, CACNA1E, UBE2R2, SBNO1, MARVELD2, TFAP2C, PNPO, UBE2H, LDLRAD4, L3MBTL2, NSL1, YBX3, IL6ST, DRC8, GNAQ, APBB2, CPSF6, SCOC, CORO2B, TELO2, TBC1D14,
RBM47, HS3ST4, ZNF490, NATD1, DRC11, P2RY13, LRPAP1, MRE11, SLA2, PDXK, MAP3K2, SACK1H, COX19, OBSL1, CNBP, YTHDC1, SLC9A4, KCNQ3, TRIM22, SEC14L2, RFX5, UNC5B, MTMR2, FRG2C, PRR20A,
NANOS1, KAT6B, SNAPC3, MAP6D1, IL17RA, PRR20E, CX3CL1, RORB, ARHGEF26, AP3M1, PTGER3, HAUS5, TUB, RTL8A, TRAK1, SGTB, ZNF639, CYGB, SLC24A2, RNF32, THTPA, RGS6, SLC9A3, MDM2, ARHGAP35,
TET3, LRIT1, HUNK, DYRK1A, ZNF554, OPA3, VCL, FCRLA, CALCOCO2, MASP1, KIAA1143, ATP1B4, CCNP, GHR, SRARP, ERCC4, DISC1, USP4, KBTBD12, UTP23, FGB, MRPS25, PSKH1, RFT1, TMEM139,
GABRB2, NXN, C3orf18, CDCA8, PCBP4, OSBP, NLGN4X, ZNF619, EIF5AL1, MFSD11, ELK4, RNF207, DNAJC30, MFAP3L, SHMT2, CDCP1, ADPGK, B3GNT2, E2F1, NDOR1, PARP1, NES, TNNI1, SLC25A44, TFE3,
INO80, EIF1, TAF5L, SLC23A1, ASRGL1, CDKAL1, SCFD2, SLC25A35, CEP120, B4GALT5, XAF1, PDP2, FRG2, AQP10, AGFG1, S1PR3, RPL41, RAPH1, FXYD3, HAND2, NAAA, GPIHBP1, IGF2, CEP68, PRR20B,
RTL9, PNMA3, HOXB4, KCTD21, GABRA4, CFAP97, PCDH18, NFYA

Set: hsa-miR-4321
